Exc L5-6 THEMIS TNFAIP6 - Brain
Homo sapiens, Enrichr library HuBMAP ASCTplusB augmented 2022

Set type: marker genes of a cell type
Resource: https://hubmapconsortium.github.io/ccf-asct-reporter/

Genes (104):
NID1, MYO1B, FLNB, GNG12, VANGL1, MLEC, TPM4, LAMB1, ECE1, COL5A2, SEPTIN10, IGF2R, CNOT12, WWTR1, ENAH, ITGB1, PALLD, RAI14, CNOT1, CCN2, COL6A2, CCN1, KIRREL1, PARVA, ALDH18A1,
FSTL1, PTPN21, NCAPD2, YES1, CTTN, LRRC42, NOTCH2, RRAS2, CORO1C, RND3, LMNA, TUBB6, FBN1, ANO6, POGLUT2, VCL, MID1, SVIL, SH3BP4, CLIC4, LOXL1, SIX5, CAPN2, FERMT2, LOC105378031,
SYDE1, TSHZ2, PPP4R1, NDST1, TMEM43, CAPRIN1, DYRK3, LOC105373893, TEAD1, EIF4G1, EXT2, SH3PXD2B, PTGFRN, ADGRA3, FYCO1, HDAC1, ANTXR1, YAP1, CKAP4, TEAD3, FKBP9, CNN3, CDCA7L, RCN1, PLS3,
AJUBA, RHBDF1, DLG5, LAMC1, EPHB4, FN1, DAG1, LAMB2, COL4A2, FLNA, EXT1, AMOTL2, LTBP1, FRMD6, LRIG3, CTNNA1, KIF7, CALD1, GCN1, PARD3, GLI3, VIM, SZRD1, FKBP10, GEM,
AMOTL1, LATS2, DOCK1, HDLBP
